hyperforin
Homo sapiens, Harmonizome dataset CTD Gene-Chemical Interactions

A sesquarterpenoid that has formula C35H52O4. (Chemical Entities of Biological Interest Ontology, CHEBI_5834)

Link: http://ctdbase.org/detail.go?type=chem&acc=C001654
Set type: chemical
Association: gene-chemical associations by manual literature curation
Measurement: association by literature curation

Genes (9):
ABCB1, CXCL8, CYP1A1, CYP2C9, CYP3A4, JUN, MAPK1, MAPK3, NR1I2
